Organism: Mus musculus
Source: Gene Ontology annotations
Aspect: molecular function
Evidence codes: IBA biological aspect of ancestor; IDA direct assay; IEA electronic annotation; ISO sequence orthology; ISS sequence or structural similarity

Genes annotated directly (5):
- Kdm5a (lysine demethylase 5A): enables, IEA; IBA; ISO
- Kdm5b (lysine demethylase 5B): enables, IEA; ISS; IBA; ISO
- Kdm5c (lysine demethylase 5C): enables, IEA; ISS; IBA; ISO
- Kdm5d (lysine demethylase 5D): enables, IEA; ISS; IBA
- Riox1 (ribosomal oxygenase 1): enables, IDA PMID:19927124

Shown not to apply (1):
- Kdm1b (lysine (K)-specific demethylase 1B): enables, IDA PMID:19407342; IDA PMID:19727073

GO term: histone H3K4me/H3K4me2/H3K4me3 demethylase activity
Catalysis of the removal of a methyl group from a tri, a di or a monomethyl-lysine residue at position 4 of the histone H3 protein. This is a dioxygenase reaction that is dependent on Fe(II) and 2-oxoglutarate.
Identifier: GO:0034647
Synonyms: histone demethylase activity (H3-K4-me3 specific); histone demethylase activity (H3-trimethyl-K4 specific); histone H3-tri/di/monomethyl-lysine-4 demethylase activity
Parent terms: is a 2-oxoglutarate-dependent dioxygenase activity; is a histone H3K4 demethylase activity
